# B-cell chronic lymphocytic leukemia ORPHA:67038

Organism: Homo sapiens
Source: Enrichr library Orphanet Augmented 2021
Set type: genes associated with a disease
Resource: http://www.orphadata.org/

Genes (110):
- CYTIP (cytohesin 1 interacting protein)
- IGHG2 (immunoglobulin heavy constant gamma 2 (G2m marker))
- CLEC2D (C-type lectin domain family 2 member D)
- P2RY10 (P2Y receptor family member 10)
- CIITA (class II major histocompatibility complex transactivator)
- CD180 (CD180 molecule)
- GPR174 (G protein-coupled receptor 174)
- LILRB1 (leukocyte immunoglobulin like receptor B1)
- P2RY8 (P2Y receptor family member 8)
- IGLC2 (immunoglobulin lambda constant 2)
- ARHGAP30 (Rho GTPase activating protein 30)
- CD48 (CD48 molecule)
- LY86 (lymphocyte antigen 86)
- BIN2 (bridging integrator 2)
- GMFG (glia maturation factor gamma)
- IL2RG (interleukin 2 receptor subunit gamma)
- CD53 (CD53 molecule)
- LAX1 (lymphocyte transmembrane adaptor 1)
- GPR18 (G protein-coupled receptor 18)
- TMC8 (transmembrane channel like 8)
- PYHIN1 (pyrin and HIN domain family member 1)
- LY9 (lymphocyte antigen 9)
- ARHGAP9 (Rho GTPase activating protein 9)
- TLR10 (toll like receptor 10)
- MS4A1 (membrane spanning 4-domains A1)
- CD84 (CD84 molecule)
- ITGB7 (integrin subunit beta 7)
- ACAP1 (ArfGAP with coiled-coil, ankyrin repeat and PH domains 1)
- IGHG3 (immunoglobulin heavy constant gamma 3 (G3m marker))
- FCMR (Fc mu receptor)
- NLRC3 (NLR family CARD domain containing 3)
- JCHAIN (joining chain of multimeric IgA and IgM)
- GPR65 (G protein-coupled receptor 65)
- RPS15 (ribosomal protein S15)
- NCF1 (neutrophil cytosolic factor 1)
- SLAMF6 (SLAM family member 6)
- PARVG (parvin gamma)
- ZC3H12D (zinc finger CCCH-type containing 12D)
- PTPN7 (protein tyrosine phosphatase non-receptor type 7)
- PTPRC (protein tyrosine phosphatase receptor type C)
- NCF1C (neutrophil cytosolic factor 1C (pseudogene))
- CD79A (CD79a molecule)
- TIGIT (T cell immunoreceptor with Ig and ITIM domains)
- CCND1 (cyclin D1)
- TBC1D10C (TBC1 domain family member 10C)
- CD37 (CD37 molecule)
- ARHGAP15 (Rho GTPase activating protein 15)
- SEPTIN1 (septin 1)
- GVINP1 (GTPase, very large interferon inducible pseudogene 1)
- TASL (TLR adaptor interacting with endolysosomal SLC15A4)
- POT1 (protection of telomeres 1)
- MAP4K1 (mitogen-activated protein kinase kinase kinase kinase 1)
- ATM (ATM serine/threonine kinase)
- NCKAP1L (NCK associated protein 1 like)
- DOCK8 (dedicator of cytokinesis 8)
- IGHG1 (immunoglobulin heavy constant gamma 1 (G1m marker))
- MYO1F (myosin IF)
- SLAMF1 (signaling lymphocytic activation molecule family member 1)
- ARL11 (ARF like GTPase 11)
- SNX20 (sorting nexin 20)
- EVI2B (ecotropic viral integration site 2B)
- ITGAL (integrin subunit alpha L)
- BTLA (B and T lymphocyte associated)
- TCL1A (TCL1 family AKT coactivator A)
- NAPSB (napsin B aspartic peptidase (pseudogene))
- SELL (selectin L)
- IGLC3 (immunoglobulin lambda constant 3 (Kern-Oz+ marker))
- MZB1 (marginal zone B and B1 cell specific protein)
- IKZF1 (IKAROS family zinc finger 1)
- KLHL6 (kelch like family member 6)
- IGKC (immunoglobulin kappa constant)
- RASAL3 (RAS protein activator like 3)
- TRAF3IP3 (TRAF3 interacting protein 3)
- STAP1 (signal transducing adaptor family member 1)
- PTPN22 (protein tyrosine phosphatase non-receptor type 22)
- IL16 (interleukin 16)
- CYTH4 (cytohesin 4)
- IGHD (immunoglobulin heavy constant delta)
- RHOH (ras homolog family member H)
- IGHV3-21 (immunoglobulin heavy variable 3-21)
- SP140 (SP140 nuclear body protein)
- TP53 (tumor protein p53)
- WAS (WASP actin nucleation promoting factor)
- GIMAP2 (GTPase, IMAP family member 2)
- NCF1B (neutrophil cytosolic factor 1B (pseudogene))
- IGLL5 (immunoglobulin lambda like polypeptide 5)
- IL12RB1 (interleukin 12 receptor subunit beta 1)
- MYO1G (myosin IG)
- IGHA2 (immunoglobulin heavy constant alpha 2 (A2m marker))
- C16orf54 (chromosome 16 open reading frame 54)
- CLEC17A (C-type lectin domain containing 17A)
- IGHM (immunoglobulin heavy constant mu)
- IRF4 (interferon regulatory factor 4)
- P2RX7 (purinergic receptor P2X 7)
- ZBP1 (Z-DNA binding protein 1)
- FGD2 (FYVE, RhoGEF and PH domain containing 2)
- SIT1 (signaling threshold regulating transmembrane adaptor 1)
- TAGAP (T cell activation RhoGTPase activating protein)
- AKNA (AT-hook transcription factor)
- SASH3 (SAM and SH3 domain containing 3)
- IGHA1 (immunoglobulin heavy constant alpha 1)
- FCRL1 (Fc receptor like 1)
- PTPRCAP (protein tyrosine phosphatase receptor type C associated protein)
- HSH2D (hematopoietic SH2 domain containing)
- CD79B (CD79b molecule)
- IGLC1 (immunoglobulin lambda constant 1)
- IKZF3 (IKAROS family zinc finger 3)
- TIPE2 (TNF alpha induced protein 8 like 2)
- FCRL3 (Fc receptor like 3)
- CD52 (CD52 molecule)
